# Isolated anencephaly

Organism: Homo sapiens
Source: Orphanet rare diseases and associated genes

Associated genes (2):
- MTHFR (methylenetetrahydrofolate reductase): major susceptibility factor, PMID:31424828
- VANGL2 (VANGL planar cell polarity protein 2): major susceptibility factor, PMID:31424828

Identifier: ORPHA:563609
Parent terms: is a Isolated anencephaly/exencephaly
